Organism: Homo sapiens
Source: Harmonizome dataset GO Biological Process Annotations 2025
Set type: biological process
Association: gene-biological process associations from curated gene annotations
Measurement: association by literature curation

Genes (25):
- ADGRB1 (adhesion G protein-coupled receptor B1)
- ALOX15 (arachidonate 15-lipoxygenase)
- ANXA1 (annexin A1)
- C1D (C1D nuclear receptor corepressor)
- FCN1 (ficolin 1)
- FCN2 (ficolin 2)
- FCN3 (ficolin 3)
- GAS6 (growth arrest specific 6)
- HMGB1 (high mobility group box 1)
- ITGAV (integrin subunit alpha V)
- ITGB3 (integrin subunit beta 3)
- MEGF10 (multiple EGF like domains 10)
- NR1H3 (nuclear receptor subfamily 1 group H member 3)
- RARA (retinoic acid receptor alpha)
- SCARB1 (scavenger receptor class B member 1)
- TGM2 (transglutaminase 2)
- THBS1 (thrombospondin 1)
- TIMD4 (T cell immunoglobulin and mucin domain containing 4)
- TREM2 (triggering receptor expressed on myeloid cells 2)
- TYRO3 (TYRO3 protein tyrosine kinase)
- TYROBP (transmembrane immune signaling adaptor TYROBP)
- XKR4 (XK related 4)
- XKR6 (XK related 6)
- XKR7 (XK related 7)
- XKR8 (XK related 8)

Gene set: apoptotic cell clearance
The recognition and removal of an apoptotic cell by a neighboring cell or by a phagocyte. (Gene Ontology, GO_0043277)
Link: http://amigo.geneontology.org/amigo/term/GO:0043277
